GO term: glycine N-acyltransferase activity
Species: Drosophila melanogaster
Database: Gene Ontology annotations
Description: Catalysis of the reaction: acyl-CoA + glycine = CoA + N-acylglycine.
Identifier: GO:0047961
Parent terms: is a amino acid acyltransferase activity
Aspect: molecular function
Evidence codes: IEA electronic annotation; ISS sequence or structural similarity

Genes annotated directly (1):
- Glyat (Glycine N-acyltransferase): enables, IEA; ISS

Genes annotated directly: enables, ISS (6):
CG12560, CG14615, CG15155, CG15628, CG17681, CG5783
